Organism: Homo sapiens
Source: Harmonizome dataset DisGeNET Gene-Disease Associations
Set type: disease
Association: gene-disease associations curated from genetic association studies
Measurement: genetic association by data aggregation from genome-wide association and other genetic association studies

Genes (79):
GSTM2, ALDH2, CCNG1, CHD7, CCR2, NINJ1, IL17A, SLC6A4, S100A9, CD68, IFNA13, ITGAX, OPRM1, CASP8, SMC3, LRG1, CCL2, CXCL2, CXCR4, WDR26, TNFRSF1A, HIF1A, VPS51, CASP3, ICAM1,
IFNG, EDIL3, LIFR, SELE, BCL2L11, SERPINE1, MPO, ABCB6, RUNX2, MOG, SYP, PADI4, IL10, PTGS2, A2M, NLRP3, IL6, IL22, COL11A2, IL27RA, SERPINA1, HNF1B, TNF, CD40, ANPEP,
PARP1, ACAN, CHRM3, MRC1, IL24, ACTA2, IL37, CBLIF, IL4, ITGAM, CFTR, CEBPB, IFNA1, TGFB1, TSPO, IL1B, LAMA1, SFTPD, ANGPT2, AKT1, VEGFA, DGCR2, GSTP1, PECAM1, IL33,
TNFRSF1B, ALB, NAT9, SERPING1

Gene list: Prune Belly Syndrome
Link: https://www.disgenet.org/browser/0/1/0/C0033770
